Organism: Mus musculus
Source: miEAA, miRWalk GO mature

microRNAs (40):
mmu-miR-149-5p mmu-miR-181a-5p mmu-miR-205-5p mmu-miR-340-5p mmu-let-7b-5p mmu-miR-216a-5p mmu-miR-34b-5p mmu-miR-20a-5p mmu-miR-17-5p mmu-miR-758-3p mmu-miR-122-5p mmu-miR-24-3p mmu-miR-9-5p mmu-miR-217-5p mmu-miR-362-5p mmu-miR-301b-3p mmu-miR-124-3p mmu-miR-29b-3p mmu-miR-7b-5p mmu-miR-29a-3p mmu-miR-223-3p mmu-miR-541-5p mmu-miR-155-5p mmu-miR-467b-5p mmu-miR-451a
mmu-miR-190a-5p mmu-miR-425-5p mmu-miR-19b-3p mmu-miR-18a-5p mmu-miR-214-3p mmu-miR-324-3p mmu-miR-30e-5p mmu-miR-375-3p mmu-miR-15a-5p mmu-miR-297a-5p mmu-miR-26a-5p mmu-miR-136-5p mmu-miR-29c-3p mmu-miR-21a-5p mmu-miR-486a-5p

microRNA set: GO0006629 lipid metabolic process
